Organism: Canis lupus familiaris
Source: Gene Ontology annotations
Aspect: biological process
Evidence codes: IEA electronic annotation

Genes annotated directly (1):
- NOTCH1 (notch receptor 1): involved in, IEA

Further genes annotated to more specific terms (1):
CXCL13

GO term: negative regulation of endothelial cell chemotaxis
Any process that stops, prevents or reduces the frequency, rate or extent of endothelial cell chemotaxis.
Identifier: GO:2001027
Parent terms: is a negative regulation of endothelial cell migration; is a negative regulation of chemotaxis; is a regulation of endothelial cell chemotaxis
Regulates: negatively regulates endothelial cell chemotaxis
Child terms with annotated genes: negative regulation of endothelial cell chemotaxis to fibroblast growth factor (1)
